Chikungunya Fever
Homo sapiens, DisGeNET, all sources

UMLS: C0008055
Class: Disease or Syndrome

Score 0.1 to 0.3 (2):
RTN2, BCAR3

Score below 0.1, mostly text-mined (135):
SH2D3A, SH2D3C, ERVK-6, ERVK-32, UBE2B, PRSS57, CD40LG, IL6, LSAMP, G3BP1, LAMP3, MYMX, GZMA, HLA-DQB1, IFNA1, IFNA13, IRF1, IRF3, OAS3, POLA1, PIK3CA, PIK3CB, PIK3CD, PIK3CG, PLAAT4,
SARS1, TNF, NR1H4, TSPAN9, RIGI, SARS2, GOLPH3, ROBO3, BST2, CALCR, CD74, AKR1C4, CPE, CRK, MAPK14, CSF2, CTLA4, CTRL, EEF2, EIF4A1, EIF4A2, EPRS1, FASN, FHL1, GLS,
GNAO1, GZMB, HLA-A, HLA-C, HLA-DQB2, HLA-DRB1, NDST1, IFI16, IFN1@, IFNAR2, IFNB1, IFNG, IL1RN, CXCL8, IL10, TNFRSF9, IRF7, ISG20, KIR2DL1, KLRD1, LAMP1, LAMC2, MIF, MPG, NCAM1,
NPM1, OAS1, OAS2, MAPK1, MAPK8, RAF1, CCL2, SNAP25, SOAT1, STAT1, TLR3, UBE2L3, VIM, AIMP2, XPR1, PIWIL1, TM9SF2, GRAP2, G3BP2, NUTF2, LILRB2, AHSA1, ARC, PADI4, SMUG1,
CD2AP, PART1, RNF19A, SAMHD1, PARS2, POLDIP2, ATP2C1, SNX5, SIGLEC9, CD209, IL22, SLC15A3, POLR3K, IL17D, PTOV1, MXRA8, FBXW7, MYDGF, SPHK2, MAVS, ENOPH1, IL21, DHX40, RSAD2, NLRP3,
SLAMF6, RBM45, PIWIL4, AGO3, IL27, IFNL1, MIR15A, MIR23A, MIR363, CCR2
